# regulation of synapse structural plasticity

Organism: Danio rerio
Source: Gene Ontology annotations
Aspect: biological process
Evidence codes: ISS sequence or structural similarity

Any process that modulates the frequency, rate or extent of synapse structural plasticity. Synapse structural plasticity is a type of cytoskeletal remodeling; this remodeling is induced by stimuli that can lead to long term potentiation and it can be activity-dependent or -independent. Examples of cytoskeletal changes include the formation of new spines and increase in spine size; this can be accompanied by the insertion of greater numbers of glutamate (or other neurotransmitter) receptors into the post-synaptic membrane.

Genes annotated directly (1):
- ctnna2 (catenin alpha 2): involved in, ISS

Identifier: GO:0051823
Synonyms: regulation of synaptic structural plasticity
Parent terms: is a regulation of synapse organization
